1st branchial groove ectoderm
Mus musculus, Alliance of Genome Resources curated wild-type expression

Identifier: EMAPA:16120
Parent terms: is a branchial groove ectoderm; part of 1st branchial groove
Aspect: anatomical structure

Genes expressed here (10):
- Cdkn1a (cyclin dependent kinase inhibitor 1A): (TS18, immunohistochemistry) PMID:37345578; (TS17, immunohistochemistry) PMID:37345578
- Dusp6 (dual specificity phosphatase 6): (TS18, RNA in situ) PMID:18058922
- Fgf8 (fibroblast growth factor 8): (TS15, RNA in situ) PMID:7768185; (TS14, RNA in situ) PMID:24650709
- Foxi3 (forkhead box I3): (TS15, RNA in situ) PMID:24650709; (TS14, RNA in situ) PMID:24650709
- Irx1 (Iroquois homeobox 1): (TS15, RNA in situ) PMID:11714685
- Nkx2-3 (NK2 homeobox 3): (TS15, RNA in situ) PMID:9142493
- Pbx1 (pre B cell leukemia homeobox 1): (TS18, immunohistochemistry) PMID:11566859
- Plet1 (placenta expressed transcript 1): (TS13, RNA in situ) PMID:18195351
- Ptch1 (patched 1): (TS17, RNA in situ) PMID:21349263; (TS17, RNA in situ) PMID:15680353
- Sp5 (trans-acting transcription factor 5): (TS12, RNA in situ) PMID:11071760; (TS13, RNA in situ) PMID:11231070
